# acetyltransferase activity

Organism: Mus musculus
Source: Gene Ontology annotations
Aspect: molecular function
Evidence codes: EXP inferred from experiment; IBA biological aspect of ancestor; IDA direct assay; IEA electronic annotation; IMP mutant phenotype; ISO sequence orthology; ISS sequence or structural similarity; TAS traceable author statement

Catalysis of the transfer of an acetyl group to an acceptor molecule.

Genes annotated directly (18):
- Abhd14a (abhydrolase domain containing 14A): enables, ISS; ISO
- Atat1 (alpha tubulin acetyltransferase 1): enables, IMP PMID:27976998
- Crebbp (CREB binding protein): enables, ISS; ISO
- Dlat (dihydrolipoamide S-acetyltransferase): enables, IMP (part of pyruvate catabolic process) PMID:27621431
- Elp3 (elongator acetyltransferase complex subunit 3): enables, IEA; ISO
- Ep300 (E1A binding protein p300): enables, IDA PMID:20955178; IDA (has input Tbx5) PMID:24565863; ISS; IEA; 1 more
- Esco1 (establishment of sister chromatid cohesion N-acetyltransferase 1): enables, ISS; IEA; ISO
- Esco2 (establishment of sister chromatid cohesion N-acetyltransferase 2): enables, ISS; IEA; ISO
- Fcor (Foxo1 corepressor): enables, TAS PMID:22510882
- Gtf2b (general transcription factor IIB): enables, IBA
- Kat2a (K(lysine) acetyltransferase 2A): enables, IDA PMID:17301242; ISO
- Kat2b (K(lysine) acetyltransferase 2B): enables, EXP PMID:11250901; IEA; ISO
- Kat6a (K(lysine) acetyltransferase 6A): enables, ISS; ISO
- Kat8 (K(lysine) acetyltransferase 8): enables, IDA PMID:19578370
- Mogat2 (monoacylglycerol O-acyltransferase 2): enables, IDA PMID:12576479
- Naa10 (N(alpha)-acetyltransferase 10, NatA catalytic subunit): contributes to, IEA; ISO
- Naa15 (N(alpha)-acetyltransferase 15, NatA auxiliary subunit): contributes to, ISO
- Sphk1 (sphingosine kinase 1): enables, IMP PMID:29662056

Genes annotated directly: enables, IEA (4):
- Nat1 (N-acetyl transferase 1)
- Nat2 (N-acetyltransferase 2 (arylamine N-acetyltransferase))
- Nat3 (N-acetyltransferase 3)
- Nat8f4 (N-acetyltransferase 8 (GCN5-related) family member 4)

Further genes annotated to more specific terms (80):
- Aanat (arylalkylamine N-acetyltransferase)
- Abhd14b (abhydrolase domain containing 14b)
- Acaa1a (acetyl-Coenzyme A acyltransferase 1A)
- Acaa1b (acetyl-Coenzyme A acyltransferase 1B)
- Acaa2 (acetyl-CoA acyltransferase 2)
- Acat1 (acetyl-Coenzyme A acetyltransferase 1)
- Acat2 (acetyl-Coenzyme A acetyltransferase 2)
- Acat3 (acetyl-Coenzyme A acetyltransferase 3)
- Atf2 (activating transcription factor 2)
- Bloc1s1 (biogenesis of lysosomal organelles complex-1, subunit 1)
- Brca2 (breast cancer 2, early onset)
- Brd1 (bromodomain containing 1)
- Brpf1 (bromodomain and PHD finger containing, 1)
- Brpf3 (bromodomain and PHD finger containing, 3)
- Casd1 (CAS1 domain containing 1)
- Cdyl (chromodomain protein, Y chromosome-like)
- Chat (choline O-acetyltransferase)
- Clock (clock circadian regulator)
- Crat (carnitine acetyltransferase)
- Fasn (fatty acid synthase)
- Gcat (glycine C-acetyltransferase (2-amino-3-ketobutyrate-coenzyme A ligase))
- Gnpat (glyceronephosphate O-acyltransferase)
- Gnpnat1 (glucosamine-phosphate N-acetyltransferase 1)
- Gtf3c4 (general transcription factor IIIC, polypeptide 4)
- Hadhb (hydroxyacyl-CoA dehydrogenase trifunctional multienzyme complex subunit beta)
- Hat1 (histone aminotransferase 1)
- Hgsnat (heparan-alpha-glucosaminide N-acetyltransferase)
- Ifnb1 (interferon beta 1, fibroblast)
- Ing3 (inhibitor of growth family, member 3)
- Ing4 (inhibitor of growth family, member 4)
- Jade1 (jade family PHD finger 1)
- Jade2 (jade family PHD finger 2)
- Kat14 (lysine acetyltransferase 14)
- Kat5 (K(lysine) acetyltransferase 5)
- Kat6b (K(lysine) acetyltransferase 6B)
- Kat7 (K(lysine) acetyltransferase 7)
- Lcat (lecithin cholesterol acyltransferase)
- Lpcat1 (lysophosphatidylcholine acyltransferase 1)
- Lpcat2 (lysophosphatidylcholine acyltransferase 2)
- Lpcat4 (lysophosphatidylcholine acyltransferase 4)
- Mcm3ap (minichromosome maintenance complex component 3 associated protein)
- Meaf6 (MYST/Esa1-associated factor 6)
- Med24 (mediator complex subunit 24)
- Mettl8 (methyltransferase 8, methylcytidine)
- Naa11 (N(alpha)-acetyltransferase 11, NatA catalytic subunit)
- Naa20 (N(alpha)-acetyltransferase 20, NatB catalytic subunit)
- Naa30 (N(alpha)-acetyltransferase 30, NatC catalytic subunit)
- Naa40 (N(alpha)-acetyltransferase 40, NatD catalytic subunit)
- Naa50 (N(alpha)-acetyltransferase 50, NatE catalytic subunit)
- Naa60 (N(alpha)-acetyltransferase 60, NatF catalytic subunit)
- Naa80 (N(alpha)-acetyltransferase 80, NatH catalytic subunit)
- Nat10 (N-acetyltransferase 10)
- Nat14 (N-acetyltransferase 14)
- Nat8 (N-acetyltransferase 8 (GCN5-related))
- Nat8f1 (N-acetyltransferase 8 (GCN5-related) family member 1)
- Nat8f2 (N-acetyltransferase 8 (GCN5-related) family member 2)
- Nat8f3 (N-acetyltransferase 8 (GCN5-related) family member 3)
- Nat8f5 (N-acetyltransferase 8 (GCN5-related) family member 5)
- Nat8f7 (N-acetyltransferase 8 (GCN5-related) family member 7)
- Nat8l (N-acetyltransferase 8-like)
- Nat9 (N-acetyltransferase 9 (GCN5-related, putative))
- Ncoa1 (nuclear receptor coactivator 1)
- Ncoa3 (nuclear receptor coactivator 3)
- Oga (O-GlcNAcase)
- Ogt (O-linked N-acetylglucosamine (GlcNAc) transferase (UDP-N-acetylglucosamine:polypeptide-N-acetylglucosaminyl transferase))
- Pafah1b2 (platelet-activating factor acetylhydrolase, isoform 1b, subunit 2)
- Pafah1b3 (platelet-activating factor acetylhydrolase, isoform 1b, subunit 3)
- Pafah2 (platelet-activating factor acetylhydrolase 2)
- Pdhx (pyruvate dehydrogenase complex, component X)
- Phf10 (PHD finger protein 10)
- Sat1 (spermidine/spermine N1-acetyl transferase 1)
- Sat2 (spermidine/spermine N1-acetyl transferase 2)
- Satl1 (spermidine/spermine N1-acetyl transferase-like 1)
- Smarce1 (SWI/SNF related BAF chromatin remodeling complex subunit E1)
- Tada2a (transcriptional adaptor 2A)
- Taf1 (TATA-box binding protein associated factor 1)
- Taf10 (TATA-box binding protein associated factor 10)
- Taf9 (TATA-box binding protein associated factor 9)
- Txnl4a (thioredoxin-like 4A)
- Usp22 (ubiquitin specific peptidase 22)

Identifier: GO:0016407
Synonyms: acetylase activity
Parent terms: is a acyltransferase activity, transferring groups other than amino-acyl groups
Child terms with annotated genes: N-acetyltransferase activity (74); O-acetyltransferase activity (11); S-acetyltransferase activity (3); C-acetyltransferase activity (8); platelet-activating factor acetyltransferase activity (4); tRNA uridine(34) acetyltransferase activity (1)
